HP_DIAPHYSEAL_UNDERTUBULATION
Homo sapiens, MSigDB 2026.2.Hs, Human Phenotype Ontology

Diaphyseal undertubulation. Tubulation refers to the size and shape of tubular bones. In children and adolescents, the modeling process regulates normal bone growth. Final shaft (tube) diameter depends on appositional bone growth and the equilibrium between periosteal and endosteal bone resorption and formation. Undertubulation refers to a broad, widened form of the shafts (diaphyses) of long bones. []

Exact source: HP:0005019

Members (17):
- LRP4 (LDL receptor related protein 4)
- TBXAS1 (thromboxane A synthase 1)
- IDUA (alpha-L-iduronidase)
- SLC35D1 (solute carrier family 35 member D1)
- PPIB (peptidylprolyl isomerase B)
- PTDSS1 (phosphatidylserine synthase 1)
- INPPL1 (inositol polyphosphate phosphatase like 1)
- LRP5 (LDL receptor related protein 5)
- GUSB (glucuronidase beta)
- RBSN (rabenosyn, RAB effector)
- ERI1 (exoribonuclease 1)
- LIFR (LIF receptor subunit alpha)
- SOST (sclerostin)
- RMRP (RNA component of mitochondrial RNA processing endoribonuclease)
- SHOX (SHOX homeobox)
- SP7 (Sp7 transcription factor)
- LBR (lamin B receptor)
